# negative regulation of miRNA processing

Organism: Homo sapiens
Source: Harmonizome dataset GO Biological Process Annotations 2023
Set type: biological process
Association: gene-biological process associations from curated gene annotations
Measurement: association by literature curation

Genes (7):
- BCDIN3D (BCDIN3 domain containing RNA methyltransferase)
- LIN28B (lin-28 RNA binding posttranscriptional regulator B)
- IL6 (interleukin 6)
- STAT3 (signal transducer and activator of transcription 3)
- LIN28A (lin-28 RNA binding posttranscriptional regulator A)
- ZC3H10 (zinc finger CCCH-type containing 10)
- HOXB-AS3 (HOXB cluster antisense RNA 3)

Link: http://amigo.geneontology.org/amigo/term/GO_1903799
